Organism: Rattus norvegicus
Source: Rat Genome Database, Mammalian Phenotype annotations

Genes whose perturbation gives this phenotype (1):
- Sv2a (synaptic vesicle glycoprotein 2a): PMID:27265781

Phenotype: increased susceptibility to pharmacologically induced seizures
inability to withstand doses of pharmacological drugs that induce seizure activity in normal animals; exhibit a lower threshold to induce seizure activity
Identifier: MP:0002906
Synonyms: decreased resistance to pharmacologically induced seizures
Parent terms: is a abnormal seizure response to pharmacological agent; is a increased susceptibility to induction of seizure by inducing agent
